Organism: Homo sapiens
Source: Harmonizome dataset GeneRIF Biological Term Annotations
Set type: biological term
Association: gene-biological term associations from literature-supported statements describing functions of genes
Measurement: association by literature curation

Genes (22):
- GGCX (gamma-glutamyl carboxylase)
- SLC44A2 (solute carrier family 44 member 2 (CTL2 blood group))
- NOTUM (notum, palmitoleoyl-protein carboxylesterase)
- DKC1 (dyskerin pseudouridine synthase 1)
- ILF3 (interleukin enhancer binding factor 3)
- EIF4E (eukaryotic translation initiation factor 4E)
- SHBG (sex hormone binding globulin)
- TERT (telomerase reverse transcriptase)
- RET (ret proto-oncogene)
- MPO (myeloperoxidase)
- MAPT (microtubule associated protein tau)
- TAOK2 (TAO kinase 2)
- TAOK1 (TAO kinase 1)
- GSN (gelsolin)
- PTEN (phosphatase and tensin homolog)
- FYB1 (FYN binding protein 1)
- TGM2 (transglutaminase 2)
- TERC (telomerase RNA component)
- SFPQ (splicing factor proline and glutamine rich)
- IKBKG (inhibitor of nuclear factor kappa B kinase regulatory subunit gamma)
- EIF4G1 (eukaryotic translation initiation factor 4 gamma 1)
- HTN1 (histatin 1)

Gene list: spectrometric
